# mmu-miR-690

Organism: Mus musculus
Source: Enrichr library miRTarBase 2017
Set type: experimentally supported targets of a microRNA
Resource: http://mirtarbase.mbc.nctu.edu.tw/

Genes (26):
- Apcdd1 (adenomatosis polyposis coli down-regulated 1)
- Cebpa (CCAAT/enhancer binding protein alpha)
- Cebpe (CCAAT/enhancer binding protein epsilon)
- Cst6 (cystatin E/M)
- Ctnnb1 (catenin beta 1)
- Dnase2a (deoxyribonuclease II alpha)
- Fam241b (family with sequence similarity 241, member B)
- Fgfr1 (fibroblast growth factor receptor 1)
- Fnta (farnesyltransferase, CAAX box, alpha)
- Gpcpd1 (glycerophosphocholine phosphodiesterase 1)
- Htr5a (5-hydroxytryptamine (serotonin) receptor 5A)
- Ift56 (intraflagellar transport 56)
- Lpp (LIM domain containing preferred translocation partner in lipoma)
- Madd (MAP-kinase activating death domain)
- Mtcl2 (microtubule crosslinking factor 2)
- Ranbp3l (RAN binding protein 3-like)
- Rbm34 (RNA binding motif protein 34)
- Sgms2 (sphingomyelin synthase 2)
- Shroom3 (shroom family member 3)
- Siglece (sialic acid binding Ig-like lectin E)
- Slc39a1 (solute carrier family 39 (zinc transporter), member 1)
- Smarcc1 (SWI/SNF related BAF chromatin remodeling complex subunit C1)
- Tnfaip6 (tumor necrosis factor alpha induced protein 6)
- Tnrc6a (trinucleotide repeat containing 6a)
- Trim27 (tripartite motif-containing 27)
- Vcan (versican)
